Gene list: NRIF signals cell death from the nucleus
Species: Homo sapiens
Database: Harmonizome dataset Reactome Pathways 2024
Link: https://reactome.org/PathwayBrowser/#/R-HSA-205043
Set type: pathway
Association: protein-pathway associations from curated pathways
Measurement: association by literature curation

Genes (16):
NCSTN, APH1B, APH1A, PSEN1, PSENEN, PSEN2, RPS27A, TRAF6, UBA52, ITGB3BP, SQSTM1, UBB, NGF, NGFR, MAPK8, UBC
